# axonemal microtubule

Organism: Gallus gallus
Source: Gene Ontology annotations
Aspect: cellular component
Evidence codes: IBA biological aspect of ancestor; IEA electronic annotation; ISS sequence or structural similarity

A microtubule in the axoneme of a eukaryotic cilium or flagellum; an axoneme contains nine modified doublet microtubules, which may or may not surround a pair of single microtubules.

Genes annotated directly (6):
- SPAG8 (sperm associated antigen 8): is active in, IBA
- CFAP20 (cilia and flagella associated protein 20): is active in, IBA | located in, ISS
- SAXO2 (stabilizer of axonemal microtubules 2): is active in, IBA
- CCDC173L (coiled-coil domain containing 173-like): is active in, IBA
- CFAP144 (cilia and flagella associated protein 144): located in, ISS
- EFHC2 (EF-hand domain containing 2): is active in, IBA | located in, IEA; ISS

Genes annotated directly: located in, IEA (12):
CFAP126, CFAP161, CFAP45, CFAP77, CIMIP2C, KIF9, MNS1, PIERCE1, RIBC2, SPACA9, TEKT2, TUBB4B

Genes annotated directly: is active in, IBA | located in, IEA (7):
A0A8V0YN14, CEP162, EFHB, EFHC1, ENKUR, IFT70A, NME7

Further genes annotated to more specific terms (5):
- TENT5C (terminal nucleotidyltransferase 5C)
- CFAP68 (cilia and flagella associated protein 68)
- TEKT5 (tektin 5)
- MAFIP (MAFF interacting protein (pseudogene))
- SPMIP6 (sperm microtubule inner protein 6)

Identifier: GO:0005879
Parent terms: is a cytoplasmic microtubule; part of axoneme
Child terms with annotated genes: A axonemal microtubule (17)
